Organism: Homo sapiens
Source: Harmonizome dataset COMPARTMENTS Text-mining Protein Localization Evidence Scores
Set type: cellular component
Association: protein-cellular component associations from automated text-mining of biomedical literature
Measurement: association by text-mining

Genes (108):
DROSHA DICER1 KHSRP DGCR8 CLPX TBX22 MSI2 TUT4 CLPP ERMN POLR2L HNRNPA1 USP16 CXCR1 CCL23 ASIP MIR107 DHX36 JPT2 ZC3H12A LIN28B CXCL1 EMX1 EIF4EBP2 CCR8
PYCR1 PDE6D CXCL8 MIR21 PLAG1 USP5 DIMT1 HINT1 MC4R MMP11 RPL11 RNASEH2A AGA EDN2 BRAP NCBP2 CCL1 PRLR CSH1 CXCR2 AGRP LHFPL5 COPA ASAP1 CSH2
FANCF CYS1 PRX RECK DMTN XPO5 CAND1 MARCHF7 MC3R PROK2 GTF3A ZNF629 ZNF501 ZNF763 CNTN1 ZNF569 ZNF44 NECTIN2 BCL6B PDCD4 ZNF436 UBR5 FHL2 MAG TMEM11
GPX3 S100G ALDOA TNFRSF14 AKR1B1 ACO1 NLE1 S100A1 FOXO4 EDN3 CGB5 CGB7 SLBP MYOC CGB3 CGB8 RPS14 PPEF1 RHO GZMM PDSS1 RBX1 AOC3 CNTNAP1 AGO1
APBB1 EIF4E KCNA2 TSHR ZNF135 CNP ID2 SRP54

Gene list: terminal loop
Portion of myelin-forming Schwann cell consisting of terminal cytoplasmic extensions adhered to the axon at the beginning and end of the myelin sheath. (Gene Ontology, GO_0097456)
